# vesicle-mediated intercellular transport

Organism: Drosophila melanogaster
Source: Gene Ontology annotations
Aspect: biological process
Evidence codes: IDA direct assay

A cellular transport process in which transported substances are moved in extracellular vesicles between cells; transported substances are enclosed in the vesicle lumen or located in the extracellular vesicle membrane.

Genes annotated directly (1):
- Arc1 (Activity-regulated cytoskeleton associated protein 1): involved in, IDA PMID:29328915

Identifier: GO:0110077
Parent terms: is a intercellular transport; is a vesicle-mediated transport
